Organism: Homo sapiens
Source: miEAA, miRTarBase mature

microRNAs (2):
hsa-miR-185-5p hsa-miR-195-5p

microRNA set: ALOX12
